GO term: tricarboxylic acid metabolic process
Species: Rattus norvegicus
Database: Gene Ontology annotations
Description: The chemical reactions and pathways involving dicarboxylic acids, any organic acid containing three carboxyl (COOH) groups or anions (COO-).
Identifier: GO:0072350
Synonyms: tricarboxylic acid metabolism
Parent terms: is a carboxylic acid metabolic process
Child terms with annotated genes: citrate metabolic process (4); isocitrate metabolic process (7)
Aspect: biological process
Evidence codes: IEA electronic annotation; IEP expression pattern; IMP mutant phenotype; ISO sequence orthology; ISS sequence or structural similarity

Genes annotated directly (5):
- Acacb (acetyl-CoA carboxylase beta): involved in, IMP PMID:31709908
- Glud1 (glutamate dehydrogenase 1): involved in, ISS; ISO
- Pck1 (phosphoenolpyruvate carboxykinase 1): involved in, ISO
- Sirt4 (sirtuin 4): involved in, IEA; ISO
- Slc34a1 (solute carrier family 34 member 1): involved in, IEP PMID:10926678

Further genes annotated to more specific terms (10):
- 4933405O20Rikl (RIKEN cDNA 4933405O20 gene like)
- Acly (ATP citrate lyase)
- Aco1 (aconitase 1)
- Aco2 (aconitase 2)
- Cs (citrate synthase)
- Idh1 (isocitrate dehydrogenase (NADP(+)) 1)
- Idh2 (isocitrate dehydrogenase (NADP(+)) 2)
- Idh3a (isocitrate dehydrogenase (NAD(+)) 3 catalytic subunit alpha)
- Idh3b (isocitrate dehydrogenase (NAD(+)) 3 non-catalytic subunit beta)
- Idh3g (isocitrate dehydrogenase (NAD(+)) 3 non-catalytic subunit gamma)
